GO term: negative regulation of lipid metabolic process
Species: Sus scrofa
Database: Gene Ontology annotations
Description: Any process that stops, prevents, or reduces the frequency, rate or extent of the chemical reactions and pathways involving lipids.
Identifier: GO:0045833
Synonyms: down regulation of lipid metabolic process; down-regulation of lipid metabolic process; downregulation of lipid metabolic process; negative regulation of lipid metabolism
Parent terms: is a negative regulation of metabolic process; is a regulation of lipid metabolic process
Regulates: negatively regulates lipid metabolic process
Child terms with annotated genes: negative regulation of isoprenoid metabolic process (1); negative regulation of fatty acid metabolic process (16); negative regulation of steroid metabolic process (16); negative regulation of lipid catabolic process (12); negative regulation of lipid biosynthetic process (33); negative regulation of lipoprotein lipid oxidation (1); negative regulation of triglyceride metabolic process (5); negative regulation of phospholipid metabolic process (2)
Aspect: biological process
Evidence codes: IEA electronic annotation

Genes annotated directly (2):
- LOC100510975 (coiled-coil domain-containing protein 3): involved in, IEA
- APOC3 (apolipoprotein C3): involved in, IEA

Further genes annotated to more specific terms (48):
ABCA2, ACACB, ADRA2A, ANGPTL4, APOD, APOE, ASXL3, BMP2, BRCA1, CHLSN, CIDEA, CIDEC, COP1, DCAF5, ENDOU, ERLIN2, F1RTW1, FANCD2OS, FGF19, GGCX, GPER1, INS, INSIG1, KIF12, KLHL25,
MARCHF6, NCOR1, NFKB1, NR0B1, PAK4, PDE3B, PDGFB, PLIN1, PRKAA1, PRL, PRMT3, PROX1, SIK1, SIRT4, SLC22A13, SNAI1, SNAI2, SOX9, SPHK1, TMX1, TNF, UBR4, WDTC1
